Organism: Caenorhabditis elegans
Source: Gene Ontology annotations
Aspect: biological process
Evidence codes: HEP high-throughput expression pattern; IDA direct assay; IEP expression pattern; IMP mutant phenotype; ISS sequence or structural similarity

Genes annotated directly (7):
- apy-1 (Apyrase apy-1): involved in, IEP PMID:18216284
- atf-6 (Transcription factor atf-6 homolog): involved in, IMP PMID:20733002; IMP PMID:25298520; IMP PMID:31570707; IMP PMID:32905769
- cht-1 (putative endochitinase): involved in, HEP PMID:16184190
- fbxb-53 (F-box associated domain-containing protein): acts upstream of or within, HEP PMID:16184190
- manf-1 (Mesencephalic astrocyte-derived neurotrophic factor homolog): involved in, ISS PMID:29497057
- skn-1 (BZIP domain-containing protein;Protein skinhead-1): involved in, IDA PMID:26232625
- ZC168.2 (uncharacterized protein): acts upstream of or within, HEP PMID:16184190

GO term: ATF6-mediated unfolded protein response
The series of molecular signals mediated by the endoplasmic reticulum membrane stress sensor ATF6 (activating transcription factor 6). Begins with activation of ATF6 in response to endoplasmic reticulum (ER) stress, and ends with regulation of a downstream cellular process, e.g. transcription. Under conditions of endoplasmic reticulum stress, ATF6 translocates to the Golgi where it is processed by proteases to release a cytoplasmic domain (ATF6f), which operates as a transcriptional activator of many genes required to restore folding capacity.
Identifier: GO:0036500
Synonyms: activating transcription factor 6 signaling in unfolded protein response; ATF6 branch of UPR; endoplasmic reticulum unfolded protein response; ATF6 signaling; UPR signaling by ATF6 stress sensor
Parent terms: is a ER-nucleus signaling pathway; is a endoplasmic reticulum unfolded protein response
